# methylglyoxal

Organism: Homo sapiens
Source: Harmonizome dataset GeneRIF Biological Term Annotations
Set type: biological term
Association: gene-biological term associations from literature-supported statements describing functions of genes
Measurement: association by literature curation

A 2-oxo aldehyde derived from propanal. (Chemical Entities of Biological Interest Ontology, CHEBI_17158)

Genes (14):
ABCA1 ABCC8 ALB ALDOB CP CRYAA FGB GAPDH GLO1 HSPB1 KCNJ8 NOS3 PARK7 TRPA1
